Organism: Bos taurus
Source: Gene Ontology annotations
Aspect: biological process
Evidence codes: IEA electronic annotation; ISA sequence alignment

Genes annotated directly (1):
- FKBP1B (FKBP prolyl isomerase 1B): involved in, ISA PMID:12508222

Genes annotated directly: involved in, IEA (5):
- HTR1D (5-hydroxytryptamine receptor 1D)
- ROCK2 (Rho associated coiled-coil containing protein kinase 2)
- HTR2B (5-hydroxytryptamine receptor 2B)
- HTR7 (5-hydroxytryptamine receptor 7)
- TPCN2 (two pore segment channel 2)

Further genes annotated to more specific terms (14):
SULF2, NEUROG1, MYL12A, KCNMA1, PTGER3, EDN1, EDNRA, ATP2B4, TIFAB, MYLK, SULF1, SCN11A, EDNRB, EDN2

GO term: smooth muscle contraction
A process in which force is generated within smooth muscle tissue, resulting in a change in muscle geometry. Force generation involves a chemo-mechanical energy conversion step that is carried out by the actin/myosin complex activity, which generates force through ATP hydrolysis. Smooth muscle differs from striated muscle in the much higher actin/myosin ratio, the absence of conspicuous sarcomeres and the ability to contract to a much smaller fraction of its resting length.
Identifier: GO:0006939
Synonyms: visceral muscle contraction
Parent terms: is a muscle contraction
Child terms with annotated genes: tonic smooth muscle contraction (4); phasic smooth muscle contraction (8); vascular associated smooth muscle contraction (5); gastro-intestinal system smooth muscle contraction (5); urinary tract smooth muscle contraction (2); small intestine smooth muscle contraction (1)
